# Elevated expression in Cone photoreceptor cells (cell type) (part 2 of 2)

Organism: Homo sapiens
Source: Human Protein Atlas

Genes, continued:
- GAL3ST3: (cell type enhanced, 4.1 nCPM)
- GLB1L2: (cell type enhanced, 20.7 nCPM)
- PLCXD2: (cell type enhanced, 60.0 nCPM)
- ENSG00000280778: (cell type enhanced, 2.1 nCPM)
- STRC: (cell type enhanced, 4.1 nCPM)
- NUTM2A: (cell type enhanced, 2.1 nCPM)
- USPL1: (cell type enhanced, 200.8 nCPM)
- THRB: (cell type enhanced, 875.7 nCPM)
- CTH: (cell type enhanced, 70.4 nCPM)
- NKRF: (cell type enhanced, 41.4 nCPM)
- KIF1B: (cell type enhanced, 1153.1 nCPM)
- MARCHF9: (cell type enhanced, 74.5 nCPM)
- UNC13B: (cell type enhanced, 447.1 nCPM)
- RAB39A: (cell type enhanced, 70.4 nCPM)
- CAMK2G: (cell type enhanced, 306.4 nCPM)
- RIMKLA: (cell type enhanced, 64.2 nCPM)
- RIIAD1: (cell type enhanced, 80.7 nCPM)
- GRAMD1B: (cell type enhanced, 1246.2 nCPM)
- FMN1: (cell type enhanced, 1531.9 nCPM)
- RP1: (cell type enhanced, 211.2 nCPM)
- KIF1A: (cell type enhanced, 153.2 nCPM)
- OR2L13: (cell type enhanced, 2.1 nCPM)
- WDR97: (cell type enhanced, 6.2 nCPM)
- NAA25: (cell type enhanced, 242.2 nCPM)
- DCST1 (DC-STAMP domain containing 1): (group enriched, 49.7 nCPM)
- PAK5: (cell type enhanced, 103.5 nCPM)
- KSR1: (cell type enhanced, 271.2 nCPM)
- SCN2A: (cell type enhanced, 250.5 nCPM)
- PHF21B: (cell type enhanced, 176.0 nCPM)
- ANK1: (cell type enhanced, 157.3 nCPM)
- SLC4A7: (cell type enhanced, 892.2 nCPM)
- IMPG2: (group enriched, 724.5 nCPM)
- FBXO16: (cell type enhanced, 111.8 nCPM)
- PROM1: (group enriched, 1157.2 nCPM)
- ENSG00000255432: (cell type enhanced, 6.2 nCPM)
- LOC112694756: (cell type enhanced, 8.3 nCPM)
- MEF2D: (cell type enhanced, 217.4 nCPM)
- ENSG00000264668: (cell type enhanced, 6.2 nCPM)
- CASZ1: (cell type enhanced, 892.2 nCPM)
- MAB21L1: (cell type enhanced, 31.1 nCPM)
- PREP: (cell type enhanced, 184.2 nCPM)
- SPTBN2: (cell type enhanced, 209.1 nCPM)
- TBX4: (cell type enhanced, 2.1 nCPM)
- FRMPD3: (cell type enhanced, 26.9 nCPM)
- USH2A (usherin): (group enriched, 1146.8 nCPM)
- TULP4: (cell type enhanced, 409.9 nCPM)
- RRP1B: (cell type enhanced, 186.3 nCPM)
- ZNF491: (cell type enhanced, 22.8 nCPM)
- GREM2: (cell type enhanced, 80.7 nCPM)
- PCBP4: (cell type enhanced, 376.8 nCPM)
- MARCHF1: (cell type enhanced, 2192.3 nCPM)
- AP1S3: (cell type enhanced, 58.0 nCPM)
- UBAP1L: (cell type enhanced, 275.3 nCPM)
- EPB41L2 (erythrocyte membrane protein band 4.1 like 2): (cell type enhanced, 726.6 nCPM)
- ENSG00000248751: (cell type enhanced, 2.1 nCPM)
- CECR2: (cell type enhanced, 705.9 nCPM)
- CABP4: (group enriched, 147.0 nCPM)
- CAMSAP1 (calmodulin regulated spectrin associated protein 1): (cell type enhanced, 370.6 nCPM)
- SRRM3 (serine/arginine repetitive matrix 3): (cell type enhanced, 513.4 nCPM)
- MTCL1: (cell type enhanced, 252.6 nCPM)
- MTMR7 (myotubularin related protein 7): (cell type enhanced, 163.5 nCPM)
- ALG1: (cell type enhanced, 93.2 nCPM)
- ENSG00000269035: (group enriched, 207.0 nCPM)
- CYTH1: (cell type enhanced, 556.9 nCPM)
- PRDM14: (group enriched, 2.1 nCPM)
- ALPK2: (group enriched, 101.4 nCPM)
- LBH: (cell type enhanced, 544.4 nCPM)
- ZC3H11C: (cell type enhanced, 6.2 nCPM)
- LRRTM4: (cell type enhanced, 616.9 nCPM)
- OVOL3: (cell type enhanced, 6.2 nCPM)
- MAST2: (cell type enhanced, 339.5 nCPM)
- CNTN1: (cell type enhanced, 579.6 nCPM)
- NEK10: (cell type enhanced, 443.0 nCPM)
- NANOS1 (nanos C2HC-type zinc finger 1): (cell type enhanced, 10.4 nCPM)
- ENSG00000285868: (cell type enhanced, 31.1 nCPM)
- ATP1B2: (group enriched, 202.9 nCPM)
- DLG2: (cell type enhanced, 6564.3 nCPM)
- THSD7B: (group enriched, 848.7 nCPM)
- GRTP1: (cell type enhanced, 130.4 nCPM)
- ART4: (cell type enhanced, 18.6 nCPM)
- SGCD: (cell type enhanced, 892.2 nCPM)
- STK35: (cell type enhanced, 358.1 nCPM)
- ZNF540: (cell type enhanced, 82.8 nCPM)
- NEDD4L (NEDD4 like E3 ubiquitin protein ligase): (cell type enhanced, 1890.0 nCPM)
- PLSCR5: (cell type enhanced, 2.1 nCPM)
- CEP104: (cell type enhanced, 552.7 nCPM)
- PRCD: (cell type enhanced, 95.2 nCPM)
- RXRG: (cell type enhanced, 134.6 nCPM)
- ANKRD27: (cell type enhanced, 192.5 nCPM)
- HEG1: (cell type enhanced, 577.6 nCPM)
- FSTL5: (cell type enhanced, 2643.5 nCPM)
- ADCK1: (cell type enhanced, 62.1 nCPM)
- LAPTM4B: (cell type enhanced, 472.0 nCPM)
- NTM: (cell type enhanced, 2978.9 nCPM)
- PLA2G4D: (cell type enhanced, 2.1 nCPM)
- DMD: (cell type enhanced, 2591.8 nCPM)
- CCDC134: (cell type enhanced, 64.2 nCPM)
- RD3: (cell type enhanced, 265.0 nCPM)
- ASAH2B: (cell type enhanced, 35.2 nCPM)
- SPAG16: (cell type enhanced, 799.1 nCPM)
- STXBP4: (cell type enhanced, 204.9 nCPM)
- PLCD4: (group enriched, 296.0 nCPM)
- UNC13A: (cell type enhanced, 97.3 nCPM)
- TTC8: (cell type enhanced, 316.7 nCPM)
- NEGR1: (cell type enhanced, 1409.7 nCPM)
- ARR3: (cell type enriched, 2322.7 nCPM)
- PRPH2: (group enriched, 517.5 nCPM)
- MYL4: (group enriched, 262.9 nCPM)
- SEPTIN4: (cell type enhanced, 248.4 nCPM)
- GPLD1: (cell type enhanced, 105.6 nCPM)
- ENO2: (cell type enhanced, 360.2 nCPM)
- ZSWIM5: (cell type enhanced, 306.4 nCPM)
- OR6J1: (cell type enriched, 33.1 nCPM)
- CLMB: (cell type enhanced, 300.2 nCPM)
- XKR7: (cell type enhanced, 14.5 nCPM)
- GNAT2: (cell type enhanced, 229.8 nCPM)
- AKNA: (cell type enhanced, 147.0 nCPM)
- GCM2: (cell type enhanced, 2.1 nCPM)
- CYP46A1: (cell type enhanced, 95.2 nCPM)
- TMEM132C: (cell type enhanced, 196.7 nCPM)
- CLEC18B: (cell type enhanced, 8.3 nCPM)
- PPP2R2B: (cell type enhanced, 1455.3 nCPM)
- PM20D1: (cell type enhanced, 29.0 nCPM)
- PCBP3: (cell type enhanced, 1289.7 nCPM)
- SNX29: (cell type enhanced, 2109.4 nCPM)
- SLC23A2: (cell type enhanced, 546.5 nCPM)
- SCG3: (cell type enhanced, 122.1 nCPM)
- EGFLAM: (cell type enhanced, 1159.3 nCPM)
- DMRTC1 (DMRT like family C1): (cell type enhanced, 2.1 nCPM)
- PUM3: (cell type enhanced, 625.2 nCPM)
- ENSG00000267360: (cell type enhanced, 16.6 nCPM)
- PPFIA2: (cell type enhanced, 602.4 nCPM)
- CPHXL: (cell type enhanced, 6.2 nCPM)
- NPPC: (cell type enhanced, 14.5 nCPM)
- WASF3: (cell type enhanced, 165.6 nCPM)
- KIAA1614: (cell type enhanced, 95.2 nCPM)
- LRRC39: (cell type enhanced, 302.2 nCPM)
- CDK5RAP1: (cell type enhanced, 109.7 nCPM)
- ARL6: (cell type enhanced, 134.6 nCPM)
- RTBDN: (group enriched, 10.4 nCPM)
- GLP2R: (cell type enhanced, 20.7 nCPM)
- ABCA4: (group enriched, 1105.4 nCPM)
- GRB10: (cell type enhanced, 691.4 nCPM)
- SCAMP5: (cell type enhanced, 219.4 nCPM)
- DNAH17: (cell type enhanced, 223.6 nCPM)
- PKDREJ: (cell type enhanced, 2.1 nCPM)
- HS3ST5: (cell type enhanced, 308.4 nCPM)
- CEP164: (cell type enhanced, 623.1 nCPM)
- MAP10: (cell type enhanced, 12.4 nCPM)
- WDR88: (cell type enhanced, 20.7 nCPM)
- PPARGC1B: (cell type enhanced, 167.7 nCPM)
- SHOX (SHOX homeobox): (cell type enhanced, 2.1 nCPM)
- ARMC9: (cell type enhanced, 1453.2 nCPM)
- SALL2: (cell type enhanced, 18.6 nCPM)
- LRFN2 (leucine rich repeat and fibronectin type III domain containing 2): (cell type enriched, 865.3 nCPM)
- GYS1: (cell type enhanced, 161.5 nCPM)
- AHI1: (cell type enhanced, 1511.2 nCPM)
- ACOX3: (cell type enhanced, 101.4 nCPM)
- ZC4H2: (cell type enhanced, 126.3 nCPM)
- DUXB: (cell type enhanced, 6.2 nCPM)
- B4GALT6: (cell type enhanced, 128.3 nCPM)
- SMIM44: (cell type enhanced, 2.1 nCPM)
- GUCA1A: (group enriched, 53.8 nCPM)
- CNGB1: (group enriched, 395.4 nCPM)
- DPYSL5: (cell type enhanced, 364.3 nCPM)
- CELSR3: (cell type enhanced, 14.5 nCPM)
- FLG2: (cell type enhanced, 2.1 nCPM)
- NLGN4X: (cell type enhanced, 209.1 nCPM)
- FAM135B: (cell type enhanced, 604.5 nCPM)
- LRIT3: (group enriched, 8.3 nCPM)
- PHYHD1 (phytanoyl-CoA dioxygenase domain containing 1): (cell type enhanced, 72.5 nCPM)
- SLC38A3: (cell type enhanced, 120.1 nCPM)
- ZNF578: (cell type enhanced, 26.9 nCPM)
- RS1 (retinoschisin 1): (group enriched, 339.5 nCPM)
- RAPGEF4: (cell type enhanced, 679.0 nCPM)
- WNT5B: (cell type enhanced, 128.3 nCPM)
- DFFB: (cell type enhanced, 82.8 nCPM)
- DNAAF9: (cell type enhanced, 486.5 nCPM)
- RAP1GDS1 (Rap1 GTPase-GDP dissociation stimulator 1): (cell type enhanced, 480.3 nCPM)
- PDC: (group enriched, 621.0 nCPM)
- IGFL4 (IGF like family member 4): (cell type enhanced, 35.2 nCPM)
- IFT81: (cell type enhanced, 184.2 nCPM)
- EMB: (cell type enhanced, 260.8 nCPM)
- MAMLD1: (cell type enhanced, 109.7 nCPM)
- SCAPER (S-phase cyclin A associated protein in the ER): (cell type enhanced, 859.1 nCPM)
- FRMPD1: (group enriched, 542.4 nCPM)
- ENSG00000258881: (cell type enhanced, 24.8 nCPM)
- KIF4B: (cell type enhanced, 2.1 nCPM)
- ADD1: (cell type enhanced, 498.9 nCPM)
- MATN2: (cell type enhanced, 126.3 nCPM)
- RNF144A: (cell type enhanced, 681.1 nCPM)
- IQCJ-SCHIP1: (cell type enhanced, 623.1 nCPM)
- DCST2: (cell type enhanced, 22.8 nCPM)
- NBEA: (cell type enhanced, 931.6 nCPM)
- RAX: (cell type enhanced, 188.4 nCPM)
- KLHL23: (cell type enhanced, 200.8 nCPM)
- OTOP1: (cell type enhanced, 2.1 nCPM)
- SLC1A7: (cell type enhanced, 126.3 nCPM)
- ADAM19: (cell type enhanced, 374.7 nCPM)
- FAM107A: (cell type enhanced, 204.9 nCPM)
- CALB1: (cell type enhanced, 80.7 nCPM)
- CUEDC1: (cell type enhanced, 223.6 nCPM)
- KCNB1: (group enriched, 577.6 nCPM)
- MCF2: (cell type enhanced, 111.8 nCPM)
- SLC35F4: (cell type enhanced, 118.0 nCPM)
- MREG: (cell type enhanced, 140.8 nCPM)
- TMEM94: (cell type enhanced, 103.5 nCPM)
- TRAT1: (cell type enhanced, 18.6 nCPM)
- PNCK: (cell type enhanced, 60.0 nCPM)
- SYT14: (cell type enhanced, 167.7 nCPM)
- PLA2G4E: (cell type enhanced, 20.7 nCPM)
- ZNF385A: (cell type enhanced, 163.5 nCPM)
- GDAP1: (cell type enhanced, 304.3 nCPM)
- AMPH: (cell type enhanced, 438.9 nCPM)
- FRY: (cell type enhanced, 658.3 nCPM)
- TEAD3: (cell type enhanced, 126.3 nCPM)
- NTNG2: (cell type enhanced, 171.8 nCPM)
- EML5: (cell type enhanced, 335.4 nCPM)
- CACNB2: (cell type enhanced, 1931.4 nCPM)
- ENSG00000285547: (cell type enhanced, 4.1 nCPM)
- MYO7A: (cell type enhanced, 47.6 nCPM)
- ISY1-RAB43 (ISY1-RAB43 readthrough): (cell type enhanced, 6.2 nCPM)
- ZNF30: (cell type enhanced, 45.5 nCPM)
- PLEKHB1: (cell type enhanced, 505.1 nCPM)
- GLMN: (cell type enhanced, 387.1 nCPM)
- SLC24A4: (group enriched, 519.6 nCPM)
- CCR8: (group enriched, 4.1 nCPM)
- FGF23: (cell type enhanced, 2.1 nCPM)
- DENND2B: (cell type enhanced, 453.4 nCPM)
- KIF21B (kinesin family member 21B): (cell type enhanced, 58.0 nCPM)
- BICDL1: (cell type enhanced, 544.4 nCPM)
- ECT2: (cell type enhanced, 134.6 nCPM)
- WDR47: (cell type enhanced, 219.4 nCPM)
- RAB3A: (cell type enhanced, 33.1 nCPM)
- RORB: (cell type enhanced, 275.3 nCPM)
- AK4P3: (cell type enhanced, 124.2 nCPM)
- IQSEC1: (cell type enhanced, 573.4 nCPM)
- SP7: (cell type enhanced, 4.1 nCPM)
- FAM124A: (cell type enhanced, 93.2 nCPM)
- UCKL1: (cell type enhanced, 97.3 nCPM)
- WDR17: (cell type enhanced, 236.0 nCPM)
- LNP1: (cell type enhanced, 89.0 nCPM)
- ATP11A: (cell type enhanced, 573.4 nCPM)
- PSKH2: (cell type enhanced, 53.8 nCPM)
- LMOD1: (cell type enhanced, 455.4 nCPM)
- OR2AG2: (cell type enhanced, 8.3 nCPM)
- ENSG00000261717: (cell type enhanced, 8.3 nCPM)
- FAM149A: (cell type enhanced, 182.2 nCPM)
- GRIK4: (cell type enhanced, 225.6 nCPM)
- ANTXR2: (cell type enhanced, 291.9 nCPM)
- DZIP3: (cell type enhanced, 538.2 nCPM)
- CRX: (group enriched, 358.1 nCPM)
- ZDHHC2: (cell type enhanced, 236.0 nCPM)
- RGS9: (group enriched, 691.4 nCPM)
- UPB1: (cell type enhanced, 72.5 nCPM)
- CIT: (cell type enhanced, 105.6 nCPM)
- JPH3 (junctophilin 3): (cell type enhanced, 39.3 nCPM)
- DSCAML1: (cell type enhanced, 378.8 nCPM)
- MYH15: (cell type enhanced, 16.6 nCPM)
- OTX2 (orthodenticle homeobox 2): (group enriched, 269.1 nCPM)
- NRTN: (cell type enhanced, 37.3 nCPM)
- COL6A6: (cell type enhanced, 37.3 nCPM)
- DNM1: (cell type enhanced, 211.2 nCPM)
- KASH5: (cell type enhanced, 16.6 nCPM)
- ELOVL4: (cell type enhanced, 161.5 nCPM)
- SLC25A22: (cell type enhanced, 37.3 nCPM)
- ZNF326: (cell type enhanced, 389.2 nCPM)
- SFMBT2: (cell type enhanced, 997.8 nCPM)
- CCDC60: (cell type enhanced, 178.0 nCPM)
- STPG2: (cell type enhanced, 269.1 nCPM)
- FHOD3: (cell type enhanced, 1144.8 nCPM)
- TTLL5: (cell type enhanced, 511.3 nCPM)
- KCNA7 (potassium voltage-gated channel subfamily A member 7): (cell type enhanced, 2.1 nCPM)
- RDH8: (cell type enhanced, 47.6 nCPM)
- NHLH1 (nescient helix-loop-helix 1): (cell type enhanced, 2.1 nCPM)
- EIF3CL: (cell type enhanced, 4.1 nCPM)
- GRK1: (cell type enhanced, 2.1 nCPM)
- PCDH15: (cell type enhanced, 1968.7 nCPM)
- PBX3: (cell type enhanced, 507.2 nCPM)
- CHRNB2: (cell type enhanced, 12.4 nCPM)
- OR2AJ1: (cell type enhanced, 4.1 nCPM)
- KLHL4: (cell type enhanced, 93.2 nCPM)
- CADPS: (cell type enhanced, 1569.1 nCPM)
- TCF20: (cell type enhanced, 101.4 nCPM)
- COL4A3: (cell type enhanced, 1074.4 nCPM)
- ARHGEF4: (cell type enhanced, 190.5 nCPM)
- KCNH6: (cell type enhanced, 14.5 nCPM)
- ABCC5: (cell type enhanced, 515.5 nCPM)
- CEP78: (cell type enhanced, 180.1 nCPM)
- MANEAL: (cell type enhanced, 16.6 nCPM)
- UBE2QL1: (cell type enhanced, 80.7 nCPM)
- OR14A16: (group enriched, 4.1 nCPM)
- MSR1 (macrophage scavenger receptor 1): (cell type enhanced, 705.9 nCPM)
- SEC14L5: (group enriched, 186.3 nCPM)
- ANKRD24: (cell type enhanced, 18.6 nCPM)
- DISP3: (cell type enhanced, 18.6 nCPM)
- DLG4: (cell type enhanced, 209.1 nCPM)
- PITPNM2: (cell type enhanced, 573.4 nCPM)
- VASH1: (cell type enhanced, 273.3 nCPM)
- SAMD15: (cell type enhanced, 55.9 nCPM)
- RIMBP2: (cell type enhanced, 250.5 nCPM)
- ATP8A2: (cell type enhanced, 467.8 nCPM)
- CLSTN1: (cell type enhanced, 614.8 nCPM)
- ADAMTS3: (cell type enhanced, 362.3 nCPM)
- DGKE: (cell type enhanced, 159.4 nCPM)
- PDZD2: (cell type enhanced, 772.2 nCPM)
- RAB41: (cell type enriched, 229.8 nCPM)
- HS6ST1: (cell type enhanced, 159.4 nCPM)
- STXBP1: (cell type enhanced, 285.7 nCPM)
- SKOR1: (cell type enhanced, 4.1 nCPM)
- SNCB: (group enriched, 43.5 nCPM)
- OR10A2: (cell type enhanced, 4.1 nCPM)
- EPB41L1: (cell type enhanced, 432.7 nCPM)
- ZNF875: (cell type enhanced, 217.4 nCPM)
- GPSM2: (cell type enhanced, 178.0 nCPM)
- CFAP96: (group enriched, 138.7 nCPM)
- ARHGEF11: (cell type enhanced, 486.5 nCPM)
- BBS7: (cell type enhanced, 151.1 nCPM)
- LAMB4: (cell type enhanced, 20.7 nCPM)
- PRDM6: (cell type enhanced, 24.8 nCPM)
- VAX2 (ventral anterior homeobox 2): (cell type enhanced, 93.2 nCPM)
- MADD: (cell type enhanced, 180.1 nCPM)
- FGF17: (cell type enhanced, 8.3 nCPM)
- GRPR: (cell type enhanced, 2.1 nCPM)
- MCF2L2: (cell type enhanced, 1045.4 nCPM)
- CAMK2D: (cell type enhanced, 852.9 nCPM)
- LOC122539214: (cell type enhanced, 2.1 nCPM)
- PRKACB: (cell type enhanced, 449.2 nCPM)
- KIFC3 (kinesin family member C3): (cell type enhanced, 594.1 nCPM)
- CPE: (cell type enhanced, 952.3 nCPM)
- SLC12A5: (cell type enhanced, 198.7 nCPM)
- MMD2: (cell type enhanced, 169.7 nCPM)
- CAPN9: (cell type enhanced, 91.1 nCPM)
- SLC35F2: (cell type enhanced, 72.5 nCPM)
- RPGRIP1: (group enriched, 979.2 nCPM)
- RBP3: (group enriched, 550.7 nCPM)
- RAX2: (group enriched, 70.4 nCPM)
- ZSWIM3: (cell type enhanced, 26.9 nCPM)
- ATP6V0D2: (cell type enhanced, 329.1 nCPM)
- MCF2L: (cell type enhanced, 498.9 nCPM)
- ZBTB49: (cell type enhanced, 33.1 nCPM)
- KYAT1: (cell type enhanced, 14.5 nCPM)
- HK2: (cell type enhanced, 196.7 nCPM)
- KCNK12: (cell type enhanced, 24.8 nCPM)
- ARHGEF9: (cell type enhanced, 383.0 nCPM)
- FBXO31: (cell type enhanced, 178.0 nCPM)
- IFT140: (cell type enhanced, 97.3 nCPM)
- TRIM37: (cell type enhanced, 225.6 nCPM)
- ZNF366: (group enriched, 153.2 nCPM)
- OR1I1 (olfactory receptor family 1 subfamily I member 1): (cell type enhanced, 2.1 nCPM)
- TIAM2: (cell type enhanced, 552.7 nCPM)
- CNNM4: (cell type enhanced, 186.3 nCPM)
- TMEM108 (transmembrane protein 108): (cell type enhanced, 2026.6 nCPM)
- ANKRD33: (group enriched, 68.3 nCPM)
